Organism: Homo sapiens
Source: Harmonizome dataset Biocarta Pathways
Set type: pathway
Association: protein-pathway associations from curated pathways
Measurement: association by literature curation

Genes (8):
BORCS8-MEF2B, CAMK2B, HDAC9, MEF2A, MEF2C, MEF2D, MYOD1, YWHAH

Gene set: signal dependent regulation of myogenesis by corepressor mitr
Link: http://cgap.nci.nih.gov/Pathways/BioCarta/h_MITRPathway
